GO term: cargo adaptor activity
Species: Macaca mulatta
Database: Gene Ontology annotations
Description: Binding directly to the structural scaffolding elements of a vesicle coat (such as clathrin or COPII), and bridging the membrane, cargo receptor, and membrane deformation machinery.
Identifier: GO:0140312
Parent terms: is a protein-macromolecule adaptor activity
Child terms with annotated genes: clathrin-cargo adaptor activity (19)
Aspect: molecular function
Evidence codes: IBA biological aspect of ancestor; IEA electronic annotation

Genes annotated directly (6):
- COG3 (component of oligomeric golgi complex 3): enables, IBA
- GOLPH3L (golgi phosphoprotein 3 like): enables, IEA; IBA
- GGA3 (golgi associated, gamma adaptin ear containing, ARF binding protein 3): enables, IEA
- GOLPH3 (golgi phosphoprotein 3): enables, IEA; IBA
- AP4E1 (adaptor related protein complex 4 subunit epsilon 1): enables, IBA
- SEC24C (SEC24 homolog C, COPII coat complex component): enables, IEA

Genes annotated directly: contributes to, IBA (9):
TMED4, TMED5, TMED6, VPS35, TICAM2, TMED1, TMED9, TMED3, TMED10

Further genes annotated to more specific terms (19):
- AP1G1 (adaptor related protein complex 1 subunit gamma 1)
- AP1G2 (adaptor related protein complex 1 subunit gamma 2)
- AP1M1 (adaptor related protein complex 1 subunit mu 1)
- AP1M2 (adaptor related protein complex 1 subunit mu 2)
- AP1S1 (adaptor related protein complex 1 subunit sigma 1)
- AP1S2 (adaptor related protein complex 1 subunit sigma 2)
- AP1S3 (adaptor related protein complex 1 subunit sigma 3)
- AP2A1 (adaptor related protein complex 2 subunit alpha 1)
- AP2A2 (adaptor related protein complex 2 subunit alpha 2)
- AP2B1 (adaptor related protein complex 2 subunit beta 1)
- AP2M1 (adaptor related protein complex 2 subunit mu 1)
- AP2S1 (adaptor related protein complex 2 subunit sigma 1)
- AP3M1 (adaptor related protein complex 3 subunit mu 1)
- AP3M2 (adaptor related protein complex 3 subunit mu 2)
- AP4M1 (adaptor related protein complex 4 subunit mu 1)
- DAB2 (DAB adaptor protein 2)
- HIP1R (huntingtin interacting protein 1 related)
- LDLRAP1 (low density lipoprotein receptor adaptor protein 1)
- STON2 (stonin 2)
